Ventricular Outflow Obstruction
Rattus norvegicus, Rat Genome Database disease ontology annotations

Occlusion of the outflow tract in either the LEFT VENTRICLE or the RIGHT VENTRICLE of the heart. This may result from CONGENITAL HEART DEFECTS, predisposing heart diseases, complications of surgery, or HEART NEOPLASMS.

Identifier: DOID:9004319
Synonyms: Ventricular Outflow Obstructions
Parent terms: is a heart disease
Child terms with annotated genes: aortic valve stenosis (295); pulmonary valve stenosis (129); Right Ventricular Outflow Obstruction (1); Left Ventricular Outflow Obstruction (4)
Further genes annotated only to more specific terms: 397
Evidence codes: ISO sequence orthology

Genes annotated directly (3):
- Ins2 (insulin 2): ISO from CTD PMID:8660453
- Bambi (BMP and activin membrane-bound inhibitor): ISO PMID:23168040
- Hoxb1 (homeo box B1): ISO PMID:26284287
